Organism: Saccharomyces cerevisiae S288C
Source: Saccharomyces Genome Database phenotype annotations

Genes whose perturbation gives this phenotype (1):
- SHR3 (Shr3p): unspecified, classical genetics PMID:5541525

Phenotype: utilization of nitrogen source: absent (L-proline)
Parent terms: is a utilization of nitrogen source: absent
